Gene set: Papillary Renal Cell Carcinoma
Species: Homo sapiens
Database: Enrichr library DisGeNET
Set type: genes associated with a disease
Resource: https://www.disgenet.org

Genes (168):
CDH1, GRB7, MLRL, ALDH1A1, NFE2L2, ZNF536, TET2, SLC49A4, SYP, SLC5A3, CUL7, TIMP1, MCTS1, SHANK1, ANXA4, ELOC, SNORD15A, EEF2, PTEN, CNN2, AHNAK, CRABP1, BSG, FLCN, PRCC,
FAM111B, NONO, PVALB, UBE2S, GSTM1, M6PR, RPL14, PEBP1, IL6R, MUC4, MCAT, VMO1, UNC5C, RNF139, ACHE, MYC, BRAF, PAK1, YIPF3, HNF1B, CPQ, LRP1B, HSPD1, SNORD14B, HSPB1,
SETD2, OGG1, VHL, SLC2A1, TAGLN2, DAPK1, SOD2, CSMD3, CMA1, PDHB, ERBB2, IL13, MSGN1, SLC16A1, TIMP3, IFNA2, KRT8, MLLT10, ZNF765, CRYAB, CDC34, LRRK2, CFP, AKAP13, CA9,
ELF3, SCARB1, PBRM1, SNORD14C, CTSD, APRT, RYR1, VEGFA, CRADD, TNFSF10, PTGS2, SNORD35B, CAPG, MET, IGFBP7, LMAN2L, ACY1, LDHB, TIMM8A, TGM2, TBC1D25, MITF, SYNE2, PDXDC1, KRT32,
CD38, CASP2, IL4R, EPAS1, FAAH2, KRT7, TFE3, ZNF804A, RASSF1, ALAD, FMN2, PIDD1, PIK3CA, OR4C13, BIRC5, CARD11, SPTBN4, CTSB, NLRP12, NF2, TP53, LMNA, KDM5C, TSC1, FBXO47,
MME, GABPA, BIRC7, HNF1A, APC, SNORD14D, BAP1, KEAP1, PNKD, SFRP2, CD82, APAF1, NDRG1, SFPQ, GSTP1, KDR, POMC, NAV3, IL6, CUL3, PRAME, ALK, HARS1, GJB1, FPGT,
BCHE, ASB15, APH1A, HSPA9, KCNMA1, COX5A, MTOR, AP5M1, SNORD14E, BTG3, RELA, PGK1, L1CAM, AMACR, GSTT1, DNHD1, FLT1, UBE2K
